Organism: Homo sapiens
Source: Enrichr library Rummagene signatures
Set type: gene sets mined from supplementary tables of open-access papers
Resource: https://rummagene.com/

Labelled down (50):
RIGI, H2AX, CENPL, CCNE2, PTPN6, GBP7, IFIT1, RFC4, OAS3, AURKB, IRF7, MX2, RSAD2, ISG15, OASL, KPNA7, HLA-DQB1, TRIM10, OAS1, SOCS1, ERCC6L, HLA-DQB2, CHEK2, H3C13, TRIM31,
IRF1, CDC25C, IFI30, MX1, IFIT3, HLA-DQA1, H3C15, VCAM1, IFIT1B, FCGR1A, H3C14, GBP5, MCM10, GBP4, ATRIP, CAMK2B, OAS2, USP41P, FCGR1BP, RAD9B, HLA-DQA2, IFIT2, EIF4A1, IFNB1, USP18

Gene list: PMC8006316-Table 4.xlsx-Mock Vs MayV 50Most DOWN-id
Study: PMC8006316
